Set: Abnormal Respiratory Motile Cilium Morphology MP:0011050
Species: Mus musculus
Database: Enrichr library MGI Mammalian Phenotype Level 4 2024
Set type: genes associated with a phenotype
Resource: http://www.informatics.jax.org/

Genes (21):
Ak7, Cby1, Cfap43, Crb3, Dnaaf5, Dnah5, Dnah9, Dnai1, Drc1, Hoatz, Hydin, Mns1, Odad2, Rpl10a, Spag17, Tekt2, Ttll1, Tubb4b, Ulk4, Wfdc2, Zmynd10
